Gene list: MP_ABSENT_THYMUS_CORTICOMEDULLARY_BOUNDARY
Species: Mus musculus
Database: MSigDB 2026.2.Mm, Mammalian Phenotype Ontology
Description: complete absence or loss of the dense region demarcating the thymus medulla from the surrounding cortex that is characterized by numerous blood vessels (predominantly arterioles) with some perivascular connective tissue, mature and immature T lymphocytes, dendritic cells, variable numbers of perivascular B-lymphocytes and plasma cells; normally, this is the site of entry of bone marrow stem cells and exit of mature, functional T cells
Exact source: MP:0013741

Members (6):
- Map3k14 (mitogen-activated protein kinase kinase kinase 14)
- Socs1 (suppressor of cytokine signaling 1)
- Bcl11b (B cell leukemia/lymphoma 11B)
- Lrrc8a (leucine rich repeat containing 8A VRAC subunit A)
- Prkdc (protein kinase, DNA activated, catalytic polypeptide)
- Cacnb4 (calcium channel, voltage-dependent, beta 4 subunit)
